# guanyl-nucleotide exchange factor complex

Organism: Homo sapiens
Source: Gene Ontology annotations
Aspect: cellular component
Evidence codes: IBA biological aspect of ancestor; IDA direct assay; IEA electronic annotation; IPI physical interaction; ISS sequence or structural similarity

A protein complex that stimulates the exchange of guanyl nucleotides associated with a GTPase.

Genes annotated directly (10):
- C9orf72 (C9orf72-SMCR8 complex subunit): part of, IDA PMID:27103069; IPI PMID:29950492
- DGKI (diacylglycerol kinase iota): part of, IEA
- DOCK1 (dedicator of cytokinesis 1): part of, IPI with ELMO1 PMID:12134158
- ELMO1 (engulfment and cell motility 1): part of, IPI with DOCK1 PMID:12134158; IBA; IEA
- KNDC1 (kinase non-catalytic C-lobe domain containing 1): part of, ISS; IBA; IEA
- PDE3B (phosphodiesterase 3B): part of, IDA PMID:17884339
- RAP1A (RAP1A, member of RAS oncogene family): part of, IEA
- RASGRP3 (RAS guanyl releasing protein 3): part of, IEA
- SMCR8 (SMCR8-C9orf72 complex subunit): part of, IDA PMID:27103069; IPI PMID:29950492; IBA
- WDR41 (WD repeat domain 41): part of, IDA PMID:27103069; IPI PMID:29950492

Further genes annotated to more specific terms (18):
CCZ1, CCZ1B, EIF2B1, EIF2B2, EIF2B3, EIF2B4, EIF2B5, LAMTOR1, LAMTOR2, LAMTOR3, LAMTOR4, LAMTOR5, MON1A, MON1B, RGP1, RIC1, RMC1, SLC38A9

Identifier: GO:0032045
Parent terms: is a intracellular protein-containing complex
Child terms with annotated genes: eukaryotic translation initiation factor 2B complex (5); Ric1-Rgp1 guanyl-nucleotide exchange factor complex (2); Mon1-Ccz1 complex (5); Ragulator complex (6)
